Transcription factor: MYOG (myogenin)
Species: Homo sapiens
Database: ChEA3 tissue library, brain
Content: genes co-expressed with the factor in samples of this tissue

Co-expressed genes (300):
RPL7P3, RP11-93O17.2, RPLP0P2, SLC4A1, RPL36, SLC2A4, NACA4P, RPL17-C18orf32, RPL38, RPL9P15, CTC-369M3.1, RP11-665E10.3, OR9G4, RP11-567B20.1, AC004062.2, AC087499.8, RP11-618I10.3, RP5-905H7.4, RP13-77O11.8, SSX15P, RPL12P46, AZU1P1, RP11-616M22.10, YPEL5P1, DUX4L7,
RP11-111E14.2, RP11-31A23.1, FAM110A, DUX4L8, RPL32, RP11-616M22.9, YWHAEP4, IGLV3-29, POLR3KP2, RP11-101P17.14, H3P26, RP11-357E16.1, BTG3P1, RP11-138A23.1, TMEM167AP1, RP11-406A20.5, RP11-359P18.2, MTCO3P1, RP11-1042B17.4, RPL39P28, IGLV3-6, RP1-302D9.5, COX6CP18, RP11-32B5.4, RP11-639F1.1,
RAB9AP5, IGHVII-53-1, CRIPTOP1, FAM8A5P, AC015818.6, TRBV22OR9-2, OSBPL9P5, RP11-812E19.9, CTD-2331H12.9, CTD-2057D4.2, RP11-536P16.8, CTA-125H2.3, OR52E1, RP11-536C10.2, IGHVIII-67-3, SEPTIN14P24, AC073135.7, SEPTIN14P13, SEPTIN14P3, SEPT14P9, AC127391.3, FABP5P13, RP11-366N18.5, PYY3, RP11-539D10.1,
LA16C-60G3.5, HMGN1P32, DEFA10P, H2ACP1, RP11-646E18.3, RP11-586K12.5, RP11-715F10.6, OR2P1P, RP11-626K17.2, RP5-1014O16.9, AC138472.4, RP11-143N13.3, AF196972.10, HPRT1P3, ABC12-47043100G14.2, RP11-37O16.8, USP9YP18, USP9YP12, RP11-5P18.3, RP11-148O7.2, RP11-129I12.3, MRPS17P5, RP11-17E15.1, LL22NC03-23C6.15, AC012306.2,
CTD-2526L21.2, PNPLA4P1, AC074033.1, RP5-1021I20.7, TRAPPC2P5, LL22NC03-102D1.16, RP11-373D7.1, CTD-2054H24.1, RP11-338N12.1, RP1-43O17.2, RP6-166C19.22, KRTAP9-10P, CTD-3216D2.4, RP11-564H18.1, REXO1L9P, IGHJ1P, AC005042.1, AC006499.9, AC008622.1, AC010518.2, AC011380.1, AC012363.1, AC016734.1, AC022210.1, AC026449.1,
AC055866.1, AC063956.1, AC063956.2, AC069499.1, AC073130.2, AC098784.1, AC104581.1, AC105009.1, AL135842.1, AL138751.1, AL158839.1, AL162426.1, AL356135.1, AP001888.1, CH17-184J24.5, CR759815.1, CR847794.1, CT476828.15, CT476828.7, CT476828.8, GU182339.12, GU182339.6, GU182343.5, GU182347.12, GU182352.6,
GU182354.3, GU182354.5, GU182358.3, IGHD1-1, IGHD1-14, IGHD1-20, IGHD1-26, IGHD1-7, IGHD1OR15-1A, IGHD1OR15-1B, IGHD2-15, IGHD2-2, IGHD2-21, IGHD2-8, IGHD3-16, IGHD3-22, IGHD3-3, IGHD3-9, IGHD4-11, IGHD4-17, IGHD4-23, IGHD4-4, IGHD4OR15-4A, IGHD4OR15-4B, IGHD5-12,
IGHD5-18, IGHD5-24, IGHD5-5, IGHD5OR15-5A, IGHD5OR15-5B, IGHD6-13, IGHD6-19, IGHD6-25, IGHD6-6, IGHD7-27, IGHVIII-22-2, MICG, NMTRS-TGA3-1, RP1-66C13.2, RP11-145M9.2, RP11-157B13.10, RP11-324E6.8, RP11-467N20.8, RP4-655C5.7, RP6-166C19.18, RP6-166C19.23, TEX28P1, TEX28P2, TRBD1, TRDD1,
TRDD2, TRDD3, USP9YP24, VN1R105P, WI2-1043J20.1, XXBAC-BCX105G6.11, ZNF736P12Y, IGLV3-30, GU182353.5, GU182355.5, IGHD2OR15-2A, IGHD2OR15-2B, CH17-184J24.3, CH17-184J24.4, CH17-220P3.1, CH17-220P3.2, CH17-220P3.3, ELOCP12, ELOCP6, GU182360.3, RP11-1437A8.2, RP11-395E19.5, KRT18P53, RP11-586K12.7, AL049872.1,
AC018902.1, TSPY18P, TSPY19P, TSPY16P, RP11-453N3.7, AC007322.5, ZYXP1, TRAPPC2P8, ELOCP35, IGHVII-67-1, RP11-776A13.4, TRBJ2-1, MTND1P1, IGKV2-36, RP11-468N14.3, RP11-163I18.2, RP11-434J24.3, RPL37P21, RP11-651H2.1, IGKV2D-36, TSPY21P, RP11-552E4.4, CH17-60O17.4, RP11-19P22.3, IGLJ4,
RP11-468N14.4, USP9YP8, RP11-726G23.6, RP6-166C19.17, RP6-166C19.20, RP11-157B13.1, RP11-157B13.14, OR10AK1P, OR7G15P, RP11-147B8.3, AC009121.1, LCE3B, IGHVIII-26-1, AC078974.2, RP11-443C10.3, RP11-413N13.1, AC010518.3, RP3-433G13.1, RP11-790L1.3, IGHV3-65, RP11-429G17.2, IGHV1-14, RP11-736K12.1, IGKV2-4, AC010468.3,
HSFY7P, HSFY8P, MTND2P3, IGHVII-65-1, RP11-373F14.1, IGHD3OR15-3A, IGHD3OR15-3B, RP11-56L13.6, RP11-726G23.3, RP11-432L12.1, IGHJ2P, ELOCP10, ELOCP34, RP11-275O4.4, USP9YP33, SPRR2C, RP11-575N15.1, RP11-390C19.1, GEMIN2P1, RP11-467N20.11, MTND3P24, AC007967.2, AC010141.6, IGHV1OR16-2, RP11-483E23.10
